# Facial hemangioma (HP:0000329)

Organism: Homo sapiens
Source: Enrichr library Human Phenotype Ontology
Set type: genes associated with a phenotype
Resource: http://www.human-phenotype-ontology.org/

Genes (9):
- RECQL4 (RecQ like helicase 4)
- GLI3 (GLI family zinc finger 3)
- ASXL1 (ASXL transcriptional regulator 1)
- SETBP1 (SET binding protein 1)
- DHCR7 (7-dehydrocholesterol reductase)
- MGAT2 (alpha-1,6-mannosyl-glycoprotein 2-beta-N-acetylglucosaminyltransferase)
- GNAQ (G protein subunit alpha q)
- ESCO2 (establishment of sister chromatid cohesion N-acetyltransferase 2)
- OFD1 (OFD1 centriole and centriolar satellite protein)
